Factor: NAB2 (NGFI-A binding protein 2)
Organism: Homo sapiens
Source: ChIP-Atlas target genes
Method: ChIP-seq peaks within 1 kb of the transcription start site, averaged over public experiments; at most 1,000 genes are listed

Genes ranked by mean peak score (721):
NHEJ1, PGK1, EEF1A1, MTRNR2L2, MTRNR2L8, DPF2, SPECC1L, ODAD1, SIRT1, AVPI1, SPRY2, BNIP2, STK32C, LRRC27, BZW1, FAF1, CCDC57, FNDC3A, SMPD1, LYSMD3, EXOC3, RAB8A, SEH1L, SEC22C, NKTR,
RNF19A, TPT1, SMIM14, NAB1, OSBPL1A, CORO1C, KLF3, NAB2, ZYX, FAM131B, TMEM87B, MYADM, SLC41A2, RAB39A, TXNL4A, RBFA, PXN, SMIM29, ORAI1, FBXW11, SNAPC2, ACSL4, ME1, IFT88, ATP2B1,
RGPD2, RGPD1, SIRT3, PSMD13, TCF4, ZNF557, NPAS1, MPP1, DNAJC27, PRKAA1, GADD45B, IFNGR2, CHMP4B, CCSAP, PLAG1, CHCHD7, PDP1, ZCWPW1, MEPCE, LRRIQ3, FPGT-TNNI3K, FPGT, DPY19L1, KBTBD2, SP1,
INTS4, WDFY2, USP32, MTDH, TIMCC, RC3H2, ZNF213, CARNMT1, RFX3, ZSWIM6, FBXW8, USP25, SACS, TMEM243, ARAP2, CDK9, E2F3, MATR3, TGFB1, RAB20, PLAUR, COX5A, USP34, MIB2, B3GALNT2,
MTCP1, KRI1, CMC4, BRCC3, ZNF641, COG1, PABPC1, CD83, STAU1, TMEM52, MALT1, INAFM1, SLF2, ZNF480, POFUT4, STARD9, SPATA1, GNG5, MIS18BP1, SLC9A8, KCTD7, TTLL12, RAB43, TRIB1, IFT140,
CRAMP1, DAP, SNX30, CAMSAP1, ZBTB2, ILRUN, NRL, DCAF11, SMURF2, LSS, ACO1, ZDHHC12, ZDHHC17, HIBADH, LRRK2, MACIR, HSPA8, RXRA, KRAS, CEBPB, SNX8, FBRS, TCP11L2, F3, FLOT1,
STYX, PPP3CB, POLR3H, GNAQ, LMO4, CREBRF, CAPN7, CDKN2AIP, TRAPPC8, TSC22D2, CLDND1, C8orf33, DHRS13, MIA3, PTBP3, ASXL2, VASP, LCOR, TENT4A, RCOR1, MAP3K1, RCBTB2, WDR44, ATXN3, RPL7A,
MED22, FAM3C, SLC9D1, DCUN1D2, ACTL6A, CUL3, VAV1, ITPK1, SKI, GAREM1, BTG2, ZNF786, ANKEF1, DENND1B, NUDT3, NXT1, NOXA1, PHLDB1, KLF16, TPMT, KDM1B, LRFN4, SLC25A15, ZNF410, TSLIG3C,
AFTPH, LRRC8B, BAIAP2, ALOX5, NCAPD2, MRPL51, EIPR1, SOS1, NINJ1, AKAP11, CEP131, ST3GAL5, ADAM17, PANK2, NIPSNAP1, SLCO4C1, THRAP3, EGLN1, RAD52, KLHL21, CDK13, TRAF1, SHOX2, RBM26, KLF6,
TDRD7, PHF13, REL, IGF2BP3, VWA7, PMPCA, MOSPD2, FANCB, ENTR1, HPCAL1, FMNL3, CCDC106, PYCARD, INTS11, CPTP, AMN1, UBTD2, PJA2, LOC730098, DCXR, C21orf91, RRAGC, ZNF805, VAPA, C9orf72,
LRRC1, SET, HEXIM1, TRIOBP, INTS6, CBX7, BHLHE40, TMEM18, PAK1, USP3, HERC4, CISD3, TVP23C, STX4, GANAB, NUP188, NR3C1, FAM86B1, DOLK, BMPR2, RBX1, FCHSD2, FAM174C, GUK1, RPS29,
SP4, GTF2IRD2B, PRRC2B, AGAP3, YES1, PLEC, SERTAD1, ZBTB33, TXLNA, TTC3, PIGP, NT5DC3, CAMKK1, CHSY1, CASP9, TRIM3, GID8, DIDO1, ZNF652, PRPF4, PPIB, CDC26, TBC1D10A, RBBP7, GNPNAT1,
TMEM250, RAE1, CYLD, ABHD6, PRKRA, PJVK, MICALL1, SMS, SP3, SLC16A3, CRELD1, TMC8, TMC6, DGKH, CDK14, ZNF667, RASSF5, JUND, WWC3, USP27X, ACBD3, SPECC1, PCMT1, VSIR, INTS10,
EEF2KMT, OTUD4, DNAH14, BICDL1, ZNF446, ZC3H14, PGM2, CERCAM, UGCG, NFIB, ZNF425, ZNF398, KRT8, VPS37C, TBC1D13, STRADA, SLC16A1, SENP6, NFE2L2, DSE, LYRM9, TRIM62, TOM1, TIMP1, PSMD2,
ERN1, ABI2, SSX2IP, BLMH, SKIL, CAND1, KCTD11, SLC36A4, MIER1, CERK, RTF2, NUDT14, METAP1, MAN1A2, CASD1, ACTR10, SLC4A2, RWDD3, MICU1, HADHB, HADHA, SH3GLB2, PTH2R, MAPK1, HIP1,
HMGA1, FBRSL1, CEMIP2, ATP2A2, TRIM44, SLC2A1, OLFM2, JAK1, CENPW, ATRN, GSAP, DEPDC5, COPRS, CHAMP1, ARMH4, ACADM, TNFSF14, HECA, HEBP2, DSTN, CCNT1, CBFB, BFSP1, HECTD2, CCDC59,
ZNRF1, KLHL8, ARRDC1, NQO2, KDM1A, DNAJC13, TGIF1, KEAP1, DDI2, CDYL, CDK17, ZBTB18, HIVEP1, LMLN, DRC9, ZFP69B, TDRD3, RRM2B, PURB, MAFB, KLF10, CD99, AGRN, KIFC3, TAF6L,
RASA4B, NUCKS1, UBE2I, TXN2, TMEM123, SCN8A, GATAD2A, CAPRIN2, SSBP3, RNF168, NREP, MFN2, GABPA, DCAF7, ATP5PF, ZNF584, GDPGP1, FRAT1, ELF4, DNAJC21, CIB1, CDCA4, PDHA1, MIDN, TP53BP1,
STX17, NPEPL1, MRC2, KLF11, GLYCTK, MAPK8, CLTC, P4HTM, TMCC1, SPHK1, MMUT, CENPQ, SH3TC1, RGCC, ATP11B, MBD6, ARPC3, MEGF8, GKAP1, FOXD2, CARM1, SLC48A1, PRKCI, NXN, NCOA2,
LOC100287896, LIPT2, BAZ2B, AHNAK, RNF103-CHMP3, RMND5A, BAG6, ACTN1, PARVG, FBXW5, C8G, TRIM37, TGFBR1, CIMAP1B, APH1B, SLC17A5, RCC2, PUS7, PLEKHO1, NISCH, KLHL5, FAM168A, DTNB, CDK19, AMER1,
AMD1, THAP12, NUCB2, GVQW3, ELMO2, TUT7, SSB, RANBP9, PRPSAP2, MIB1, YWHAB, MPC2, DCAF6, PTGS1, POLR3G, MBLAC2, CLPX, PPFIA3, IPPK, CASP3, C19orf73, TOP6BL, ZBTB17, LYSMD2, CDH24,
BMP2K, ASMTL, TXNDC16, TUBA1A, METTL25B, MRPL40, MICA, KDM2A, ISG20L2, HIRA, GPR137C, BRAF, TLE5, STAT1, RPS6KA2, PHRF1, NDUFV3, EGR1, TRAM2, ANKRD26, GCLM, CYP4V2, ADGRG6, ZCCHC24, USP28,
SF1, PDHB, MLF2, JARID2, TFE3, SCO2, PGP, MTHFD2L, MSL3, MAN2A1, MAD2L2, SERTAD2, ABCD3, RPS6KA5, ITGB1, DGLUCY, CNOT4, AKT2, PTGER2, PIK3R1, NUDT4, NPEPPS, MICAL1, KLHDC2, GIPR,
SYDE2, SRXN1, PACS1, MRPL55, H3-3A, TMEM170B, PPM1J, GPATCH8, GM2A, YAF2, TIMM21, KMT5C, FBXO15, ZFP14, TTC39C, ST6GALNAC6, PTBP1, HDGFL2, GSTO1, GPR155, RASA4, CNDP2, VEGFA, SMG1, PGBD5,
NELFB, FOSL2, WDR6, UBE3A, L2HGDH, DMAC2L, SRD5A1, SLCO4A1, C19orf25, TMTC4, TADA3, SH3RF1, SEPTIN7, PPP3CA, IGBP1, GALNT7, DNAJB6, ARPC4-TTLL3, ARPC4, TFAM, STK35, STAU2, NEDD4, KCNK5, HMGN2,
CDKN2C, RABGAP1L, PPP2R5C, ING5, DNM1L, ZFP69, OTUD1, MINDY2, ITGAM, FAM120AOS, FAM120A, PFN4, MTM1, MOB3A, LMBR1, IZUMO4, HOXD8, FAM228B, ERFL, ENTPD6, CCND3, BTBD1, TIGD1, NIPAL1, HSDL1,
EXOC6, EIF4E2, DNAAF1, CNGA1, DNAAF9, SHLD2, PRXL2C, PRKD3, MLLT10, GLUD1, B4GALT1, MPC1, MANEAL, DIAPH1, DDX59, AEBP2, KRCC1, GNB5, EPHB6, BCAP31, ABCD1, LMF1, SYTL1, PTMS, PTBP2,
METRNL, KCTD2, ATP5PD, ACADVL, ZMYM2, PTGES2, ORC4, MBD5, YY1AP1, TJP2, DAP3, TRAM1, SAMM50, RBM27, POLM, ARRDC2, SNAP29, RPUSD1, PI4KA, CHTF18, SMAD3, PANK4, FBXO11, CYP2U1, PRIM1,
GCLC, NFXL1, MAD1L1, TDRKH, PALD1, N4BP2L1, AP2B1, KCTD12, FCER2, PPP1CA, NEK6, PKMYT1, GPC1, C6orf47, BICRA, ITGB8, PTMA, CBX4, CMTM7, APLP2, SREBF2
